Organism: Homo sapiens
Source: ChEA3 tissue library, other lower GI
Content: genes co-expressed with the factor in samples of this tissue

Co-expressed genes (300):
BRWD1, RIF1, ZNF638, PPIP5K2, RICTOR, PCM1, RP11-536C10.3, ATAD2B, ZNF644, HECTD1, HACE1, ZNF451, ATF7IP, ZNF678, PHF20L1, TET2, SMAD2, ZNF484, TOGARAM1, DICER1, PHC3, RALGAPA1, CHD1, MED13, PTBP2,
ZMYM2, TAS2R64P, ATM, CLASP2, ZNF280D, PTPN4, MGA, PIK3C3, SMCHD1, SNX13, PUS7L, MATR3, AQR, ARID2, FBXL4, MLH3, TBL1XR1, MON2, AC092881.1, RC3H1, ZNF254, UBR3, ZBED6, ZZZ3, USP37,
LRP6, ZC3H11D, CLN5, RLIM, PIAS2, RO60, ZNF207, ZNF594, UBR1, PRDM5, N4BP2, RANBP2, RTTN, CPLANE1, RNF169, ZNF292, ZNF148, MKLN1, ZNF782, UBE3A, NHLRC2, DYNC2H1, STAG1, N4BP2L2, SCAF11,
NSD3, PHF3, MIB1, TAS2R30, SP3, ARFGEF1, AC073052.1, TPR, USP34, USP33, BLTP1, AC000367.1, ZNF780B, MYO9A, PCNX4, ZNF736, TRPM7, TAS2R15P, KANSL1L, ZNF37A, ZNF780A, JMJD1C, RLF, SENP6, PHIP,
UBR5, XPO4, BMPR1A, DMXL1, ZNF441, LNPEP, ZBTB44, ZNF480, SRD5A1, ICE2, TRIP11, FER, DDHD1, ACVR2B, RAPGEF6, TAS2R31, PDS5A, SP4, RP11-749H20.3, TRIM33, ALG10B, SMAD4, ZYG11B, CYB5R4, NPAT,
ANGEL2, ARIH1, HERC4, USP15, NCBP1, CLOCK, ZNF141, ZSCAN30, KCNV1, DCP2, STAG2, HTRA4, RGPD6, ATR, GNAI3, PTAR1, UNC80, TPP2, MTAP, UGGT2, MMS22L, NUP58, RBM12B, ZNF518B, DOP1A,
PGBD2, ACAP2, CHML, DIS3, TECRL, WAPL, TRAPPC3L, ZNF776, SPAG9, AL023806.1, CAND1, MAP3K1, ZNF81, MORC3, ARHGAP5, DELEC1, ZNF493, CRYBG3, ZNF121, CACUL1, ASH1L, SHPRH, VPS54, OR11A1, CEP192,
DZIP3, RP11-453N18.1, ZC3H11A, SFT2D2, ZNF43, ZDHHC21, DENND4A, REST, LTN1, MAP4K3, BRWD3, DYRK1A, MAB21L3, ERCC6, BRAF, AGTPBP1, LATS1, MARCHF7, ASB4, ZNF235, EPC2, RB1CC1, CCDC88A, EVI5, NF1,
KNTC1, UBA6, MCM9, TPH2, PIK3CA, IPO11, ERCC6L2, PPP6R3, TEX35, NIPBL, TAS2R19, INTS6, SETX, SMG1, SPG11, KIAA0825, B4GALNT2, EFCAB13, MRPL42, ATP7A, AKAP11, RNF217, RASA1, TASOR2, TASOR,
GGNBP1, CFAP69, MBD5, MSH6, POU2F1, RASA2, RELCH, REL, CEP85L, NAA25, XRCC2, ZNF37BP, SPRED1, GADL1, OTULIN, PDE7A, VPS8, RC3H2, ZNF91, TRAPPC11, RUFY3, AGO3, ZNF510, FBXO38, SMARCAD1,
ATF2, KLHL11, FGF13, PIK3C2A, C9orf72, DENND4C, GPBP1, LIN7C, WFDC11, USP45, VCPIP1, CAPN7, ARL5A, CCDC169, DOCK7, ZNF12, ZFYVE16, RAD51B, ZNF17, ZFX, HECTD2, KTN1, SCFD1, GDAP2, BAZ2B,
TOPBP1, FANCM, MPHOSPH9, DGKH, MED23, RBM12, RNF138, RUFY2, ZNF587B, FNTA, KLHL7, KYNU, ATRX, S100PBP, ICE1, PCF11, MRPS30, TMEM106B, NKTR, BRD10, SF3B1, PEG3, DMTF1, ZBTB41, BIRC6

Transcription factor: ZBTB37 (zinc finger and BTB domain containing 37)
